Organism: Homo sapiens
Source: Alliance of Genome Resources disease annotations
Evidence codes: IAGP association of genotype and phenotype; IEA electronic annotation

Associated genes (1):
- MYMX (myomixer, myoblast fusion factor): implicated via orthology, IEA based on Mymx (Mmu) | implicated, IAGP

Disease: Carey-Fineman-Ziter syndrome 2
A Carey-Fineman-Ziter syndrome characterized by motor developmental delay, facial weakness, hypotonia, growth restriction, feeding difficulties, and velopharyngeal insufficiency that has material basis inhomozygous mutation in MYMX gene on chromosome 6p21.
Identifier: DOID:0061116
Synonyms: CFZS2
Parent terms: is a autosomal recessive disease; is a Carey-Fineman-Ziter syndrome
